response to muscle activity
Macaca mulatta, Gene Ontology annotations

Any process that results in a change in state or activity of a cell or an organism (in terms of movement, secretion, enzyme production, gene expression, etc.) as a result of a muscle activity stimulus.

Identifier: GO:0014850
Parent terms: is a response to activity
Aspect: biological process
Evidence codes: IBA biological aspect of ancestor; IEA electronic annotation; ISS sequence or structural similarity

Genes annotated directly (2):
- PPARGC1A (PPARG coactivator 1 alpha): involved in, ISS
- PERM1 (PPARGC1 and ESRR induced regulator, muscle 1): involved in, IBA; IEA

Genes annotated directly: involved in, IEA (4):
FN1 FNDC5 ITGA5 RYR2
